# programmed cell death in response to reactive oxygen species

Organism: Homo sapiens
Source: Gene Ontology annotations
Aspect: biological process
Evidence codes: IEA electronic annotation; IMP mutant phenotype; ISS sequence or structural similarity

Cell death resulting from activation of endogenous cellular processes and occurring as a result of a reactive oxygen species stimulus. Reactive oxygen species include singlet oxygen, superoxide, and oxygen free radicals.

Genes annotated directly (2):
- MIR34A (microRNA 34a): involved in, IMP (occurs in mononuclear cell of bone marrow) PMID:22651868
- PJVK (pejvakin): involved in, ISS; IEA

Further genes annotated to more specific terms (3):
MAP2K4, PDCD10, STK25

Identifier: GO:0097468
Synonyms: PCD in response to reactive oxygen species; reactive oxygen species-mediated PCD; reactive oxygen species-mediated programmed cell death
Parent terms: is a programmed cell death; part of cellular response to reactive oxygen species
Child terms with annotated genes: hydrogen peroxide-mediated programmed cell death (3)
